Compound: EXARAFENIB
Species: Homo sapiens
Database: DGIdb

Targets (4):
- ARAF (A-Raf proto-oncogene, serine/threonine kinase): inhibitor; GuideToPharmacology
- BRAF (B-Raf proto-oncogene, serine/threonine kinase): inhibitor; GuideToPharmacology, JAX-CKB
- NRAS (NRAS proto-oncogene, GTPase): JAX-CKB
- RAF1 (Raf-1 proto-oncogene, serine/threonine kinase): inhibitor; GuideToPharmacology
